Organism: Homo sapiens
Source: DSigDB
Evidence: text mining of abstracts

Genes named with it (1):
- IL6 (interleukin 6): PMID 24446297, 24446297, 21615801, 21615801, 24288431, 22824940

Compound: NSC3073
